histone H3K79 methyltransferase activity
Dictyostelium discoideum, Gene Ontology annotations

Catalysis of the reaction: S-adenosyl-L-methionine + histone H3 L-lysine (position 79) = S-adenosyl-L-homocysteine + histone H3 N6-methyl-L-lysine (position 79). This reaction is the addition of a methyl group to the lysine residue at position 79 of the histone H3 protein.

Identifier: GO:0031151
Synonyms: histone H3K79 methylase activity; histone lysine N-methyltransferase activity (H3-K79 specific); histone methylase activity (H3-K79 specific); histone methyltransferase activity (H3-K79 specific); histone-H3K79 methyltransferase activity
Parent terms: is a protein-lysine N-methyltransferase activity; is a histone H3 methyltransferase activity
Child terms with annotated genes: histone H3K79 trimethyltransferase activity (1)
Aspect: molecular function
Evidence codes: IBA biological aspect of ancestor; IDA direct assay; IEA electronic annotation

Genes annotated directly (1):
- dotA (DOT1 domain-containing protein): enables, IDA PMID:21187070; IEA; IBA
